Gene list: Dentatorubral pallidoluysian atrophy ORPHA:101
Species: Homo sapiens
Database: Enrichr library Orphanet Augmented 2021
Set type: genes associated with a disease
Resource: http://www.orphadata.org/

Genes (101):
- MINK1 (misshapen like kinase 1)
- PRKACA (protein kinase cAMP-activated catalytic subunit alpha)
- ATXN2L (ataxin 2 like)
- PRKCSH (PRKCSH beta subunit of glucosidase II)
- ZSWIM9 (zinc finger SWIM-type containing 9)
- ANKRD13B (ankyrin repeat domain 13B)
- ENTREP3 (endosomal transmembrane epsin interactor 3)
- KLC2 (kinesin light chain 2)
- POM121 (POM121 transmembrane nucleoporin)
- PRR12 (proline rich 12)
- PRRC2B (proline rich coiled-coil 2B)
- TMEM184B (transmembrane protein 184B)
- TAF6 (TATA-box binding protein associated factor 6)
- SRRM2 (serine/arginine repetitive matrix 2)
- CNOT12 (CCR4-NOT transcription complex subunit 12)
- SELENON (selenoprotein N)
- SETD1A (SET domain containing 1A, histone lysine methyltransferase)
- SCAF1 (SR-related CTD associated factor 1)
- CDC42BPB (CDC42 binding protein kinase beta)
- EPN1 (epsin 1)
- PRRC2A (proline rich coiled-coil 2A)
- BCL9 (BCL9 transcription coactivator)
- CIC (capicua transcriptional repressor)
- SLC25A23 (solute carrier family 25 member 23)
- GLIS2 (GLIS family zinc finger 2)
- MAP4 (microtubule associated protein 4)
- RIPOR1 (RHO family interacting cell polarization regulator 1)
- DVL3 (dishevelled segment polarity protein 3)
- PLXNB1 (plexin B1)
- SKI (SKI proto-oncogene)
- CASKIN2 (CASK interacting protein 2)
- RAB11FIP3 (RAB11 family interacting protein 3)
- DMPK (DM1 protein kinase)
- NLGN2 (neuroligin 2)
- LARP1 (La ribonucleoprotein 1, translational regulator)
- MTA1 (metastasis associated 1)
- SYMPK (symplekin scaffold protein)
- NACC1 (nucleus accumbens associated 1)
- ZNF865 (zinc finger protein 865)
- NUMBL (NUMB like endocytic adaptor protein)
- PTPN23 (protein tyrosine phosphatase non-receptor type 23)
- BCL9L (BCL9 like)
- PLXNA1 (plexin A1)
- CIZ1 (CDKN1A interacting zinc finger protein 1)
- SYNGAP1 (synaptic Ras GTPase activating protein 1)
- BRPF3 (bromodomain and PHD finger containing 3)
- TNPO2 (transportin 2)
- UBQLN4 (ubiquilin 4)
- HCFC1 (host cell factor C1)
- TMEM94 (transmembrane protein 94)
- PIP5K1C (phosphatidylinositol-4-phosphate 5-kinase type 1 gamma)
- ABL1 (ABL proto-oncogene 1, non-receptor tyrosine kinase)
- PTMS (parathymosin)
- SRCAP (Snf2 related CREBBP activator protein)
- ARHGEF17 (Rho guanine nucleotide exchange factor 17)
- AHDC1 (AT-hook DNA binding motif containing 1)
- MLLT1 (MLLT1 super elongation complex subunit)
- MAST2 (microtubule associated serine/threonine kinase 2)
- KHSRP (KH-type splicing regulatory protein)
- RNF208 (ring finger protein 208)
- SREBF2 (sterol regulatory element binding transcription factor 2)
- AP3D1 (adaptor related protein complex 3 subunit delta 1)
- ANKRD52 (ankyrin repeat domain 52)
- ZC3H7B (zinc finger CCCH-type containing 7B)
- DLGAP4 (DLG associated protein 4)
- GSK3A (glycogen synthase kinase 3 alpha)
- NCOR2 (nuclear receptor corepressor 2)
- FOXP4 (forkhead box P4)
- MTSS2 (MTSS I-BAR domain containing 2)
- PLBD2 (phospholipase B domain containing 2)
- LZTS2 (leucine zipper tumor suppressor 2)
- GIT1 (GIT ArfGAP 1)
- PKD1 (polycystin 1, transient receptor potential channel interacting)
- CHERP (calcium homeostasis endoplasmic reticulum protein)
- MTCL2 (microtubule crosslinking factor 2)
- GDI1 (GDP dissociation inhibitor 1)
- MEGF8 (multiple EGF like domains 8)
- ZMIZ2 (zinc finger MIZ-type containing 2)
- NRSN2 (neurensin 2)
- FASN (fatty acid synthase)
- TTYH3 (tweety family member 3)
- SORBS3 (sorbin and SH3 domain containing 3)
- ATN1 (atrophin 1)
- PIK3R2 (phosphoinositide-3-kinase regulatory subunit 2)
- CLSTN1 (calsyntenin 1)
- ZDHHC8 (zDHHC palmitoyltransferase 8)
- PCGF2 (polycomb group ring finger 2)
- CEP170B (centrosomal protein 170B)
- DCTN1 (dynactin subunit 1)
- INTS1 (integrator complex subunit 1)
- POM121C (POM121 transmembrane nucleoporin C)
- POLR2A (RNA polymerase II subunit A)
- WIZ (WIZ zinc finger)
- ZNF358 (zinc finger protein 358)
- SAMD4B (sterile alpha motif domain containing 4B)
- SCRIB (scribble planar cell polarity protein)
- NFE2L1 (NFE2 like bZIP transcription factor 1)
- RAI1 (retinoic acid induced 1)
- ARHGAP33 (Rho GTPase activating protein 33)
- AGRN (agrin)
- CNOT3 (CCR4-NOT transcription complex subunit 3)
